Compound: metoprolol
Species: Homo sapiens
Database: DSigDB
Evidence: text mining of abstracts

Genes named with it (26):
- ACE (angiotensin I converting enzyme): PMID 20819590, 21519151, 19697290, 21932567, 21266266, 23915333
- ADCY8 (adenylate cyclase 8): PMID 25045681, 23629648, 23066091, 22192668, 23587884, 21951873
- ADRB1 (adrenoceptor beta 1): PMID 22760495, 21415838, 22165287, 20643254, 22703382, 23639286
- AGT (angiotensinogen): PMID 23692260, 22760495, 21818582, 22493071, 23997803, 24718302
- BBS9 (Bardet-Biedl syndrome 9): PMID 20629394, 20433962, 23303553, 22718748, 20185141, 23466445
- CASP3 (caspase 3): PMID 24225243, 23620773, 23940444, 24096202, 21296063, 20590644
- CDT1 (chromatin licensing and DNA replication factor 1): PMID 23327720, 19837159, 24102111, 20363538, 22234826, 22418036
- CYGB (cytoglobin): PMID 23357843, 21923449, 21245286, 20693881, 24905532, 22725721
- CYP2B6 (cytochrome P450 family 2 subfamily B member 6): PMID 23514553, 23813768, 21245286, 23208431, 20430864, 24088256
- CYP2C8 (cytochrome P450 family 2 subfamily C member 8): PMID 20400652, 24637943, 24637943, 23514553, 23357843, 19948945
- DDR2 (discoidin domain receptor tyrosine kinase 2): PMID 24151282, 24668024, 23328787, 20406225, 23324513, 21142898
- DSC2 (desmocollin 2): PMID 22568051, 22986082, 22965662, 20933084, 22504402, 22269939
- ESR2 (estrogen receptor 2): PMID 22359463, 25096553, 20693881, 21519151, 21051132, 21180298
- GJA1 (gap junction protein alpha 1): PMID 21542828, 21542828, 24662492, 24662492, 20215810, 20966593
- HLP (hyperkeratosis lenticularis perstans): PMID 22725721, 22695883, 22079696, 24702306, 24218006, 24186263
- IL10 (interleukin 10): PMID 23073812, 21443890, 21443890, 20938210, 24072434, 24572430
- IL6 (interleukin 6): PMID 23073812, 22708640, 22708640, 19829100, 20133495, 20634935
- INS (insulin): PMID 21999413, 20500877, 21174185, 23474828, 22726656, 22647787
- MAPK3 (mitogen-activated protein kinase 3): PMID 22574596, 22574596, 24875645, 23243208, 20590644
- MMP2 (matrix metallopeptidase 2): PMID 20864196, 23806385, 20424515, 20424515, 24933619
- PPIG (peptidylprolyl isomerase G): PMID 22568632, 20329652, 23235327, 24218006, 24186263, 23588782
- RYR1 (ryanodine receptor 1): PMID 24147812, 21743453, 22617407, 21493701, 21493701, 22490580
- SHBG (sex hormone binding globulin): PMID 20973682, 24126713, 22088245, 21600164, 21297499, 23055089
- SLC15A1 (solute carrier family 15 member 1): PMID 21905667, 19957998, 23560393, 23244438, 23244438
- VEGFA (vascular endothelial growth factor A): PMID 20855282, 24621648, 24351506, 24572430, 20424515
- ZNF469 (zinc finger protein 469): PMID 24735251, 24094040, 23440549, 24262076, 22234826
